# SC514 ( IKK-2 Inhibitor)

Organism: Homo sapiens
Source: DSigDB
Evidence: kinase inhibitor profiling, MRC panel

Targets (1):
- PIM3 (Pim-3 proto-oncogene, serine/threonine kinase): 12.0% of control activity at 20.00uM
